Organism: Homo sapiens
Source: Gene Ontology annotations
Aspect: biological process
Evidence codes: IEA electronic annotation; ISS sequence or structural similarity

Genes annotated directly (1):
- BMPR1A (bone morphogenetic protein receptor type 1A): involved in, ISS; IEA

GO term: positive regulation of cardiac ventricle development
Any process that activates or increases the frequency, rate or extent of cardiac ventricle development.
Identifier: GO:1904414
Synonyms: up regulation of cardiac ventricle development; up-regulation of cardiac ventricle development; upregulation of cardiac ventricle development
Parent terms: is a positive regulation of developmental process; is a positive regulation of multicellular organismal process; is a regulation of cardiac ventricle development
Regulates: positively regulates cardiac ventricle development
